# X-linked congenital bilateral absence of vas deferens

Organism: Rattus norvegicus
Source: Alliance of Genome Resources disease annotations
Evidence codes: IEA electronic annotation

A congenital bilateral absence of vas deferens that has material basis in mutation in the ADGRG2 gene on chromosome Xp22.13.

Associated genes (1):
- Adgrg2 (adhesion G protein-coupled receptor G2): implicated via orthology, IEA based on ADGRG2 (Hsa)

Identifier: DOID:0111863
Synonyms: ADGRG2-RELATED CONDITION; CBAVDX; congenital bilateral aplasia of vas deferens, X-linked
Parent terms: is a congenital bilateral absence of vas deferens
